Kinase: CDK3 (cyclin dependent kinase 3)
Species: Homo sapiens
Database: KEA3, PhosphoNetworks.rawKSI library
Content: substrates found on protein microarrays (PhosphoNetworks)

Substrates (66):
ABI2, ACAP2, ANKRD1, APBB1, ARHGAP20, BAD, BCL3, CAMKK1, CBL, CEP43, CHEK1, CHGB, CNOT10, COPS6, CSRP3, CTTN, DSE, EIF2AK2, ETS1, FGR, FOXN3, GLE1, GPBP1L1, HIRIP3, HSFX1,
KHDC4, LIG1, MAGEA12, MATR3, MBNL3, MDFI, MDM4, MLX, MTA1, MYRF, NFATC4, NOC2L, NOL7, OLIG3, OTUD7B, PER1, PHLDA2, PINX1, PMS2P3, PPP1R13L, PPP2CA, PPP2R1B, PRKD2, PRNP, RBM17,
RUNX1T1, SMCP, SSBP3, STK16, TAF6, TERF2IP, TOX, TRAT1, TRIM16, TSC22D3, VAMP3, WWP1, ZDHHC11, ZKSCAN3, ZSCAN20, ZYX
